SMAD4 (SMAD family member 4)
Homo sapiens, LncTarD

Negatively regulated targets (1):
- LINP1 (lncRNA in non-homologous end joining pathway 1): Lung cancer, transcriptional regulation, epithelial to mesenchymal transition(-); PMID 30416386
